# cerebral infarct

Organism: Mus musculus
Source: Mouse Genome Informatics, Mammalian Phenotype annotations of single-gene genotypes

a necrotic lesion in the cerebrum resulting from a sudden insufficiency of arterial or venous blood supply due to emboli, thrombi or mechanical factors

Genes whose perturbation gives this phenotype (2):
- Spta1 (spectrin alpha, erythrocytic 1): Spta1<sph>/Spta1<sph> PMID:9373273
- Sptb (spectrin beta, erythrocytic): Sptb<ja>/Sptb<ja> PMID:9373273

Identifier: MP:0021003
Synonyms: cerebrum infarct
Parent terms: is a abnormal cerebral hemisphere morphology; is a brain lesion
